Organism: Dictyostelium discoideum
Source: Gene Ontology annotations
Aspect: biological process
Evidence codes: IEA electronic annotation

Genes annotated directly: involved in, IEA (4):
DDB_G0284955 DDB_G0284849 DDB_G0279183 DDB_G0267504

GO term: polyamine transmembrane transport
The process in which a polyamine macromolecule is transported across a membrane.
Identifier: GO:1902047
Parent terms: is a polyamine transport; is a transmembrane transport
